congenital generalized lipodystrophy
Danio rerio, Alliance of Genome Resources disease annotations

A lipodystrophy that is characterized by extreme scarcity of subcutaneous fat, muscular hypertrophy, fatty liver, hypertriglyceremia and metabolic complications including insulin resistance.

Identifier: DOID:0050585
Synonyms: Berardinelli Seip congenital lipodystrophy; Berardinelli Seip syndrome; Berardinelli syndrome; Brunzell syndrome; Brunzell syndrome (with bone cysts); congenital generalized lipodystrophies
Parent terms: is a autosomal recessive disease; is a physical disorder; is a complete generalized lipodystrophy
Child terms with annotated genes: congenital generalized lipodystrophy type 1 (1); congenital generalized lipodystrophy type 2 (4); congenital generalized lipodystrophy type 3 (1); congenital generalized lipodystrophy type 4 (2)
Evidence codes: IEA electronic annotation

Associated genes (4):
- pcyt1ab (phosphate cytidylyltransferase 1A, choline b): implicated via orthology, IEA based on PCYT1A (Hsa)
- bscl2l (BSCL2 lipid droplet biogenesis associated, seipin, like): implicated via orthology, IEA based on Seipin (Dme)
- pcyt1aa (phosphate cytidylyltransferase 1A, choline a): implicated via orthology, IEA based on PCYT1A (Hsa)
- bscl2 (BSCL2 lipid droplet biogenesis associated, seipin): implicated via orthology, IEA based on Seipin (Dme)

Further genes annotated to more specific terms (6):
- agpat2 (1-acylglycerol-3-phosphate O-acyltransferase 2 (lysophosphatidic acid acyltransferase, beta))
- cav1 (caveolin 1)
- cavin1a (caveolae associated protein 1a)
- cavin1b (caveolae associated protein 1b)
- pparg (peroxisome proliferator-activated receptor gamma)
- srebf1 (sterol regulatory element binding transcription factor 1)
